# brittle cornea syndrome

Organism: Homo sapiens
Source: GenCC gene-disease validity submissions

Genes (3):
- PRDM5 (PR/SET domain 5): supportive (autosomal recessive, Orphanet) PMID:21664999
- TMEM45A (transmembrane protein 45A): moderate (autosomal recessive, LiferaOmics) PMID:34410316
- ZNF469 (zinc finger protein 469): supportive (autosomal recessive, Orphanet) PMID:19661234 PMID:20938016

Identifier: MONDO:0009242
